Organism: Rattus norvegicus
Source: SMPDB, Enrichment Map gene sets
Note: members projected from human orthologs

Genes (7):
- Gnaq (G protein subunit alpha q)
- Gnb1 (G protein subunit beta 1)
- Hrh1 (histamine receptor H 1)
- Itpr1 (inositol 1,4,5-trisphosphate receptor, type 1)
- Nfkb1 (nuclear factor kappa B subunit 1)
- Plcb1 (phospholipase C beta 1)
- Prkcb (protein kinase C, beta)

Pathway: Thenyldiamine H1-Antihistamine Action
Identifier: SMP0062624
